Organism: Homo sapiens
Source: Harmonizome dataset InterPro Predicted Protein Domain Annotations
Set type: protein domain
Association: protein-protein domain associations by sequence similarity to domain signatures
Measurement: association by computational motif search

Genes (42):
CYP11A1, CYP17A1, CYP19A1, CYP1A1, CYP1A2, CYP1B1, CYP20A1, CYP21A2, CYP24A1, CYP27A1, CYP27B1, CYP27C1, CYP2A13, CYP2A6, CYP2A7, CYP2B6, CYP2C18, CYP2C19, CYP2C8, CYP2C9, CYP2D6, CYP2E1, CYP2F1, CYP2J2, CYP2R1,
CYP2S1, CYP2U1, CYP2W1, CYP46A1, CYP4A11, CYP4A22, CYP4B1, CYP4F11, CYP4F12, CYP4F2, CYP4F22, CYP4F3, CYP4F8, CYP4V2, CYP4X1, CYP4Z1, TBXAS1

Gene set: Cytochrome P450, E-class, group I
Link: https://www.ebi.ac.uk/interpro/entry/IPR002401
